Gene list: usp8
Species: Homo sapiens
Database: Harmonizome dataset GeneRIF Biological Term Annotations
Description: ubiquitin specific peptidase 8. This gene encodes a protein that belongs to the ubiquitin-specific processing protease family of proteins. The encoded protein is thought to regulate the morphology of the endosome by ubiquitination of proteins on this organelle and is involved in cargo sorting and membrane trafficking at the early endosome stage. This protein is required for the cell to enter the S phase of the cell cycle and also functions as a positive regulator in the Hedgehog signaling pathway in development. Pseudogenes of this gene are present on chromosomes 2 and 6. Alternate splicing results in multiple transcript variants. [provided by RefSeq, Sep 2013] (NCBI Entrez Gene Database, 9101)
Set type: biological term
Association: gene-biological term associations from literature-supported statements describing functions of genes
Measurement: association by literature curation

Genes (16):
CXCL8, UBE4B, NOD2, SMO, RNF41, TST, CXCR4, SCNN1A, MET, XIAP, VPS28, USP8, HIF1A, EGFR, ERBB3, LRIG1
